GO term: regulation of striated muscle contraction
Species: Drosophila melanogaster
Database: Gene Ontology annotations
Description: Any process that modulates the frequency, rate or extent of striated muscle contraction.
Identifier: GO:0006942
Parent terms: is a regulation of muscle contraction
Regulates: regulates striated muscle contraction
Child terms with annotated genes: regulation of skeletal muscle contraction (1); regulation of cardiac muscle contraction (4)
Aspect: biological process
Evidence codes: IDA direct assay

Genes annotated directly (1):
- FMRFa (FMRFamide): involved in, IDA PMID:18394755

Further genes annotated to more specific terms (5):
Eaat1 Fkbp12 up SclA SclB
